Jun (Jun proto-oncogene, AP-1 transcription factor subunit)
Mus musculus, TransmiR v3, ChIP-seq

Level 1: binding at a predicted promoter (246):
mmu-mir-532, mmu-mir-6516, mmu-mir-6398, mmu-mir-103-1, mmu-let-7a-2, mmu-mir-8111, mmu-mir-1966, mmu-mir-6936, mmu-mir-12198, mmu-mir-449c, mmu-mir-7085, mmu-mir-138-2, mmu-mir-6932, mmu-mir-497b, mmu-mir-34c, mmu-mir-5135, mmu-mir-676, mmu-mir-6402, mmu-mir-7220, mmu-mir-7681, mmu-mir-6915, mmu-mir-6975, mmu-mir-5103, mmu-mir-1934, mmu-mir-128-1,
mmu-mir-203b, mmu-mir-7059, mmu-mir-9769, mmu-mir-1942, mmu-mir-6974, mmu-mir-9-1, mmu-mir-7047, mmu-mir-5101, mmu-mir-7030, mmu-mir-12180, mmu-mir-7063, mmu-mir-6353, mmu-mir-331, mmu-mir-139, mmu-mir-12201, mmu-mir-7667, mmu-mir-3086, mmu-mir-1199, mmu-mir-540, mmu-mir-5134, mmu-mir-101c, mmu-mir-125b-1, mmu-mir-7659, mmu-mir-6981, mmu-mir-7653,
mmu-mir-23a, mmu-mir-12196, mmu-mir-7011, mmu-mir-762, mmu-mir-1231, mmu-mir-1191b, mmu-mir-27b, mmu-mir-1941, mmu-mir-23b, mmu-mir-7025, mmu-mir-212, mmu-mir-718, mmu-mir-7119, mmu-mir-8097, mmu-mir-3960, mmu-mir-129b, mmu-mir-1900, mmu-mir-935, mmu-mir-3095, mmu-mir-1892, mmu-mir-3103, mmu-mir-5098, mmu-mir-6416, mmu-mir-6914, mmu-mir-219a-1,
mmu-mir-8116, mmu-mir-12190, mmu-mir-6909, mmu-mir-12191, mmu-mir-671, mmu-mir-7233, mmu-mir-132, mmu-mir-142b, mmu-mir-330, mmu-mir-484, mmu-mir-874, mmu-mir-6933, mmu-mir-1271, mmu-mir-7086, mmu-mir-12193, mmu-mir-337, mmu-mir-497a, mmu-mir-7031, mmu-mir-3083b, mmu-mir-6910, mmu-mir-6995, mmu-mir-24-1, mmu-mir-665, mmu-mir-140, mmu-mir-6927,
mmu-mir-6236, mmu-mir-15b, mmu-mir-12206, mmu-mir-342, mmu-mir-7012, mmu-mir-500, mmu-mir-30a, mmu-mir-6956, mmu-mir-145b, mmu-mir-6961, mmu-mir-449a, mmu-mir-21c, mmu-mir-5119, mmu-mir-29b-2, mmu-mir-34a, mmu-mir-142a, mmu-mir-6390, mmu-mir-24-2, mmu-mir-101b, mmu-mir-34b, mmu-mir-5625, mmu-mir-3473c, mmu-mir-7040, mmu-mir-449b, mmu-mir-759,
mmu-mir-12202, mmu-mir-350, mmu-mir-6957, mmu-mir-12185, mmu-mir-106b, mmu-mir-3097, mmu-mir-188, mmu-mir-1902, mmu-mir-378a, mmu-mir-3089, mmu-mir-5620, mmu-mir-7057, mmu-mir-92b, mmu-mir-12197, mmu-mir-12192, mmu-mir-6386, mmu-mir-6374, mmu-mir-338, mmu-mir-7688, mmu-mir-93, mmu-mir-8090, mmu-mir-12195, mmu-mir-6376, mmu-mir-6412, mmu-mir-7671,
mmu-mir-8120, mmu-mir-8113, mmu-mir-195a, mmu-mir-16-2, mmu-mir-362, mmu-mir-25, mmu-mir-6955, mmu-mir-7237, mmu-mir-7687, mmu-mir-185, mmu-mir-1668, mmu-mir-130c, mmu-mir-27a, mmu-mir-6417, mmu-mir-7073, mmu-mir-129-1, mmu-mir-6999, mmu-mir-12203, mmu-mir-466j, mmu-mir-1970b, mmu-mir-760, mmu-mir-12183, mmu-mir-6930, mmu-mir-8119, mmu-mir-7084,
mmu-mir-1843a, mmu-mir-6919, mmu-mir-5106, mmu-mir-872, mmu-mir-6397, mmu-mir-29c, mmu-mir-7116, mmu-mir-8096, mmu-mir-6546, mmu-mir-501, mmu-mir-3081, mmu-mir-8094, mmu-mir-6947, mmu-mir-3971, mmu-mir-1970c, mmu-mir-100, mmu-mir-8105, mmu-mir-7018, mmu-mir-3473e, mmu-mir-2861, mmu-mir-7015, mmu-mir-12181, mmu-mir-6965, mmu-mir-7065, mmu-mir-7029,
mmu-mir-1955, mmu-mir-3093, mmu-mir-1946b, mmu-mir-1893, mmu-mir-205, mmu-mir-1954, mmu-mir-12205, mmu-mir-3547, mmu-mir-7035, mmu-mir-5104b, mmu-mir-6996, mmu-mir-6926, mmu-mir-6361, mmu-mir-7578, mmu-mir-7005, mmu-mir-7023, mmu-mir-1894, mmu-mir-6982, mmu-mir-12188, mmu-mir-1962, mmu-mir-1932, mmu-mir-5113, mmu-mir-1903, mmu-mir-12187, mmu-mir-1927,
mmu-mir-5129, mmu-mir-5627, mmu-mir-10a, mmu-mir-6911, mmu-mir-7051, mmu-mir-688, mmu-mir-1945, mmu-mir-6953, mmu-mir-7226, mmu-mir-7001, mmu-mir-3100, mmu-mir-6939, mmu-mir-6991, mmu-mir-1191a, mmu-mir-6347, mmu-mir-135b, mmu-mir-5104, mmu-mir-3074-2, mmu-mir-706, mmu-mir-7666, mmu-mir-7088

Level 2: binding at a promoter supported by high-throughput data (285):
mmu-mir-6988, mmu-mir-7655, mmu-mir-6899, mmu-mir-7075, mmu-mir-6971, mmu-mir-1956, mmu-mir-697, mmu-mir-3084-1, mmu-mir-5122, mmu-mir-670, mmu-mir-6960, mmu-let-7c-1, mmu-mir-96, mmu-mir-6769b, mmu-mir-761, mmu-mir-1958, mmu-mir-6964, mmu-mir-181a-1, mmu-mir-5618, mmu-mir-1839, mmu-mir-7079, mmu-mir-99b, mmu-mir-6392, mmu-mir-125b-2, mmu-mir-7669,
mmu-mir-5615-2, mmu-mir-7227, mmu-mir-343, mmu-mir-182, mmu-mir-324, mmu-mir-7652, mmu-mir-21a, mmu-mir-6952, mmu-mir-103-2, mmu-let-7e, mmu-mir-1949, mmu-mir-7058, mmu-mir-491, mmu-mir-5623, mmu-mir-6951, mmu-mir-7050, mmu-mir-7682, mmu-mir-6977, mmu-mir-7656, mmu-mir-375, mmu-mir-3094, mmu-mir-183, mmu-mir-7021, mmu-mir-155, mmu-mir-6904,
mmu-mir-3098, mmu-mir-320, mmu-mir-7678, mmu-mir-6903, mmu-mir-6948, mmu-mir-6942, mmu-mir-707, mmu-mir-6980, mmu-mir-207, mmu-mir-7009, mmu-let-7g, mmu-mir-199a-2, mmu-mir-1306, mmu-mir-6946, mmu-mir-6997, mmu-mir-1967, mmu-mir-7036b, mmu-mir-6984, mmu-mir-7037, mmu-mir-29a, mmu-mir-6998, mmu-mir-3069, mmu-mir-5616, mmu-mir-7675, mmu-mir-7060,
mmu-mir-6418, mmu-mir-719, mmu-mir-423, mmu-mir-28a, mmu-mir-3077, mmu-mir-7071, mmu-mir-6966, mmu-mir-30e, mmu-mir-7022, mmu-mir-8095, mmu-mir-5125, mmu-mir-6905, mmu-mir-8102, mmu-mir-6900, mmu-mir-1930, mmu-mir-698, mmu-mir-3066, mmu-mir-1192, mmu-mir-692-1, mmu-mir-7665, mmu-mir-1948, mmu-mir-7676-2, mmu-mir-3082, mmu-mir-8098, mmu-mir-7654,
mmu-mir-7a-1, mmu-mir-15a, mmu-mir-3112, mmu-mir-7026, mmu-mir-1983, mmu-mir-146a, mmu-mir-7674, mmu-mir-7053, mmu-mir-8106, mmu-mir-8112, mmu-mir-3084-2, mmu-mir-7000, mmu-mir-326, mmu-mir-1249, mmu-mir-6992, mmu-mir-8107, mmu-mir-6908, mmu-mir-151, mmu-mir-1907, mmu-mir-6963, mmu-mir-7664, mmu-mir-223, mmu-mir-3572, mmu-mir-6399, mmu-mir-7670,
mmu-mir-30c-1, mmu-mir-210, mmu-mir-6913, mmu-mir-186, mmu-mir-1938, mmu-mir-3473g, mmu-mir-7657, mmu-mir-6907, mmu-mir-7046, mmu-mir-6922, mmu-mir-6972, mmu-mir-5116, mmu-mir-6959, mmu-mir-6962, mmu-mir-26a-1, mmu-mir-7054, mmu-mir-702, mmu-mir-8115, mmu-mir-7074, mmu-let-7f-2, mmu-mir-6983, mmu-mir-5130, mmu-mir-8108, mmu-mir-193a, mmu-mir-214,
mmu-mir-744, mmu-mir-1b, mmu-mir-7235, mmu-mir-7081, mmu-mir-1982, mmu-mir-6898, mmu-mir-7017, mmu-mir-5132, mmu-mir-6970, mmu-mir-191, mmu-mir-3535, mmu-mir-709, mmu-mir-1931, mmu-mir-199a-1, mmu-mir-3473d, mmu-mir-7092, mmu-mir-6976, mmu-mir-7683, mmu-mir-6967-1, mmu-mir-7115, mmu-mir-98, mmu-mir-3569, mmu-mir-3113, mmu-mir-6987, mmu-mir-7087,
mmu-mir-3088, mmu-mir-7038, mmu-mir-574, mmu-mir-7008, mmu-mir-6928, mmu-mir-129-2, mmu-mir-3109, mmu-mir-7078, mmu-mir-7002, mmu-mir-219c, mmu-mir-339, mmu-mir-7042, mmu-mir-222, mmu-mir-6990, mmu-mir-6916, mmu-mir-30d, mmu-mir-6537, mmu-mir-7036a, mmu-mir-7028, mmu-mir-3092, mmu-mir-5617, mmu-mir-221, mmu-mir-3061, mmu-mir-6958, mmu-mir-203,
mmu-mir-99a, mmu-mir-7033, mmu-mir-7082, mmu-mir-7077, mmu-mir-5124a, mmu-mir-3108, mmu-mir-6921, mmu-mir-6920, mmu-mir-877, mmu-mir-664, mmu-mir-33, mmu-mir-6986, mmu-mir-7061, mmu-mir-6954, mmu-mir-7068, mmu-mir-3064, mmu-mir-1198, mmu-mir-22, mmu-mir-5619, mmu-mir-6912, mmu-mir-6931, mmu-mir-7672, mmu-mir-6541, mmu-mir-1957a, mmu-mir-7212,
mmu-mir-6896, mmu-mir-7064, mmu-mir-6917, mmu-mir-6391, mmu-mir-425, mmu-mir-7020, mmu-mir-7024, mmu-mir-7663, mmu-mir-7093, mmu-mir-5131, mmu-mir-1964, mmu-mir-1943, mmu-mir-1947, mmu-mir-7048, mmu-mir-26b, mmu-mir-6387, mmu-mir-5710, mmu-mir-3473f, mmu-mir-6994, mmu-mir-7070, mmu-mir-8101, mmu-mir-3057, mmu-mir-7034, mmu-mir-7052, mmu-mir-7219,
mmu-mir-181b-1, mmu-mir-6968, mmu-mir-6989, mmu-mir-1929, mmu-mir-7045, mmu-mir-8092, mmu-mir-1981, mmu-mir-6978, mmu-mir-686, mmu-mir-7225, mmu-mir-5046, mmu-mir-148b, mmu-mir-7118, mmu-mir-7651, mmu-mir-6371, mmu-mir-146b, mmu-mir-704, mmu-mir-8093, mmu-mir-125a, mmu-mir-7014, mmu-mir-219b, mmu-mir-16-1, mmu-mir-6979, mmu-mir-7647, mmu-mir-3618,
mmu-mir-3091, mmu-mir-5107, mmu-mir-499, mmu-mir-879, mmu-mir-7016, mmu-mir-29b-1, mmu-mir-6539, mmu-mir-6407, mmu-mir-6967-2, mmu-mir-7090
